Set: Bone Marrow-L2-Plasmacytoid Dendritic Cell
Species: Homo sapiens
Database: Enrichr library Azimuth 2023
Set type: marker genes of a cell type
Resource: https://azimuth.hubmapconsortium.org/

Genes (9):
SCT, SHD, SCAMP5, PPM1J, LRRC26, CLEC4C, PROC, PTCRA, LILRA4
